GO term: endomembrane system
Species: Arabidopsis thaliana
Database: Gene Ontology annotations
Description: A collection of membranous structures involved in transport within the cell. The main components of the endomembrane system are endoplasmic reticulum, Golgi bodies, vesicles, cell membrane and nuclear envelope. Members of the endomembrane system pass materials through each other or though the use of vesicles.
Identifier: GO:0012505
Parent terms: is a cellular anatomical structure
Child terms with annotated genes: nuclear envelope (172); endosome (486); endoplasmic reticulum (1412); Golgi apparatus (1381); clathrin-coated pit (27); transport vesicle (70); secretory granule (3); retromer complex (13); nuclear outer membrane-endoplasmic reticulum membrane network (667)
Aspect: cellular component
Further genes annotated only to more specific terms: 2638
Evidence codes: EXP inferred from experiment; IBA biological aspect of ancestor; IDA direct assay; IEA electronic annotation; ISS sequence or structural similarity; TAS traceable author statement

Genes annotated directly (78):
- KEA4 (K+ efflux antiporter 4): located in, EXP PMID:30309966; IEA
- AT1G54280 (ATPase E1-E2 type family protein / haloacid dehalogenase-like hydrolase family protein): located in, IDA PMID:25954280; IEA
- BIK1 (botrytis-induced kinase1): located in, IDA
- EXO70B1 (exocyst subunit exo70 family protein B1): located in, EXP PMID:27956469; IEA
- AT1G77460 (CELLULOSE SYNTHASE INTERACTIVE 3): located in, EXP PMID:24368796; IEA
- POK (Vps52 / Sac2 family): located in, IDA PMID:18583349
- KEA6 (K+ efflux antiporter 6): located in, EXP PMID:30309966; IEA
- MLO7 (Seven transmembrane MLO family protein): located in, IDA PMID:21071669; IEA
- AT3G61790 (Protein with RING/U-box and TRAF-like domain): located in, IDA PMID:32753431
- AT5G36805 (Plant thionin family protein): located in, IDA PMID:23791732
- AT5G16220 (Octicosapeptide/Phox/Bem1p family protein): located in, EXP PMID:24173806; IEA
- AT4G21060 (Galactosyltransferase family protein): located in, IDA PMID:23430255
- EXO70H1 (exocyst subunit exo70 family protein H1): located in, EXP PMID:21199889; IEA
- RPS4 (Disease resistance protein (TIR-NBS-LRR class) family): located in, IDA PMID:17997306; IEA
- AT5G45410 (zinc finger B-box protein): located in, IDA PMID:29877165
- PLS (polari): located in, IDA PMID:40574333
- CAX9 (cation exchanger 9): located in, IDA PMID:18775974
- RBK1 (ROP binding protein kinases 1): located in, IDA PMID:18088316; IEA
- AT2G17010 (Mechanosensitive ion channel family protein): located in, IDA PMID:26494758; IEA
- SYP111 (syntaxin of plants 111): is active in, IBA | located in, IDA PMID:19959995
- GPX4 (glutathione peroxidase 4): located in, IDA PMID:28102911
- AT5G41950 (Tetratricopeptide repeat (TPR)-like superfamily protein): located in, EXP PMID:26941089; IEA
- NCRK (Protein kinase superfamily protein): located in, IDA PMID:18088316
- AT1G70750 (myosin-binding protein (Protein of unknown function, DUF593)): located in, EXP PMID:23995081; IEA
- CDS2 (cytidinediphosphate diacylglycerol synthase 2): located in, IDA PMID:20442275
- APD2 (RING/U-box superfamily protein): located in, EXP PMID:22897245; IEA
- CSI1 (binding protein): located in, EXP PMID:22294619; IEA
- SYP73 (syntaxin of plants 73): is active in, IBA | located in, IEA
- ECA3 (endoplasmic reticulum-type calcium-transporting ATPase 3): located in, IDA PMID:18567829; IEA
- KEA5 (K+ efflux antiporter 5): located in, EXP PMID:30309966; IEA
- APD1 (RING/U-box superfamily protein): located in, EXP PMID:22897245; IEA
- KEU (Sec1/munc18-like (SM) proteins superfamily): colocalizes with, IDA PMID:11157980
- AT3G59440 (Calcium-binding EF-hand family protein): located in, IDA PMID:27029353
- MSS3 (Calcium-binding EF-hand family protein): located in, IDA PMID:27029353
- PUB18 (plant U-box 18): located in, EXP PMID:27956469; IEA
- CHX20 (cation/H+ exchanger 20): is active in, IBA | located in, IDA PMID:15347787; IDA PMID:17337534; IEA
- EXO70E2 (exocyst subunit exo70 family protein E2): located in, EXP PMID:19895414; EXP PMID:21193573; IEA
- AT4G25030 (Serine/Threonine-kinase): located in, IDA PMID:29877165
- AT2G20650 (RING/U-box superfamily protein): is active in, IBA | located in, ISS; IEA
- APD3 (RING/U-box superfamily protein): located in, ISS; IEA
- AT4G28370 (RING/U-box superfamily protein): is active in, IBA | located in, IDA PMID:23482858; IEA
- AT4G14780 (Protein kinase superfamily protein): located in, IDA PMID:39449177
- AT3G14395 (uncharacterized protein): located in, IDA PMID:28649257
- ATMRK1 (Protein kinase superfamily protein): located in, IDA PMID:39449177
- NTMC2T2.1 (Calcium-dependent lipid-binding (CaLB domain) family protein): located in, IDA PMID:20498364; IEA
- GPX5 (glutathione peroxidase 5): located in, IDA PMID:28102911
- AT5G66900 (Disease resistance protein (CC-NBS-LRR class) family): located in, IDA PMID:30585636; IEA
- AT5G45840 (Leucine-rich repeat protein kinase family protein): located in, EXP PMID:26863186; IEA
- PP2-A5 (phloem protein 2 A5): located in, IDA PMID:30765478
- COBL11 (COBRA-like protein 11 precursor): located in, IDA PMID:38007687
- RSR4 (Aldolase-type TIM barrel family protein): located in, IDA PMID:16236150
- AT5G01075 (Glycosyl hydrolase family 35 protein): located in, IDA PMID:27613850
- AT5G36720 (Plant thionin family protein): located in, IDA PMID:23791732
- STP7 (sugar transporter protein 7): located in, IDA PMID:22041897
- AT3G22750 (Protein kinase superfamily protein): located in, IDA PMID:39449177
- MRH1 (Leucine-rich repeat protein kinase family protein): located in, IDA PMID:26863186; IEA
- FLA8 (FASCICLIN-like arabinogalactan protein 8): located in, IDA PMID:42019504
- CAX2 (cation exchanger 2): located in, TAS PMID:11500563
- TIP (TCV-interacting protein): located in, EXP PMID:15629774; IEA
- CYP705A22 (cytochrome P450, family 705, subfamily A, polypeptide 22): located in, IDA PMID:23284057
- AT1G31440 (SH3 domain-containing protein): located in, IDA PMID:11701884; IEA
- APD4 (RING/U-box superfamily protein): located in, ISS; IEA
- AT1G08800 (myosin-binding protein (Protein of unknown function, DUF593)): located in, EXP PMID:23995081; IEA
- AT5G06560 (myosin-binding protein (Protein of unknown function, DUF593)): located in, EXP PMID:23995081; IEA
- PDE331 (Octicosapeptide/Phox/Bem1p family protein): located in, IDA PMID:37823353
- FLS2: located in, IDA
- AT2G17740 (Cysteine/Histidine-rich C1 domain family protein): located in, EXP PMID:28107777; IEA
- JASON (aspartyl/glutamyl-tRNA(Asn/Gln) amidotransferase subunit): is active in, IDA PMID:25757555
- AT3G20510 (Transmembrane proteins 14C): located in, TAS PMID:25646734
- PYD2 (pyrimidine 2): located in, IDA PMID:19413687
- CKL6 (casein kinase I-like 6): located in, IDA PMID:19941015; IEA
- SYP72 (syntaxin of plants 72): is active in, IBA | located in, IEA
- ALMT12 (aluminum-activated, malate transporter 12): located in, IDA PMID:20154005
- RPM1 (NB-ARC domain-containing disease resistance protein): located in, EXP PMID:9861059; IEA
- LAZ1 (organic solute transporter ostalpha protein (DUF300)): located in, EXP PMID:20830211; IEA
- PMEI2 (pectin methylesterase inhibitor 2): located in, IDA PMID:17971035
- AT5G66910 (Disease resistance protein (CC-NBS-LRR class) family): located in, IDA PMID:30585636; IEA
- SYP71 (syntaxin of plants 71): is active in, IBA | located in, IEA

Genes annotated directly: located in, IEA (108):
- AAP3 (amino acid permease 3)
- ALA3 (aminophospholipid ATPase 3)
- AT1G04780 (Ankyrin repeat family protein)
- AT1G05785 (Got1/Sft2-like vescicle transport protein family)
- AT1G11740 (ankyrin repeat family protein)
- AT1G13380 (sodium/hydrogen exchanger (DUF1218))
- AT1G16560 (Per1-like family protein)
- AT1G19310 (RING/U-box superfamily protein)
- AT1G22200 (Endoplasmic reticulum vesicle transporter protein)
- AT1G22510 (E3 ubiquitin-protein ligase RNF170-like protein (DUF 1232))
- AT1G22670 (Protease-associated (PA) RING/U-box zinc finger family protein)
- AT1G32190 (alpha/beta-Hydrolases superfamily protein)
- AT1G34350 (Tmem18)
- AT1G34630 (uncharacterized protein)
- AT1G35625 (RING/U-box superfamily protein)
- AT1G35630 (Protease-associated (PA) RING/U-box zinc finger family protein)
- AT1G36050 (Endoplasmic reticulum vesicle transporter protein)
- AT1G42470 (Patched family protein)
- AT1G47830 (SNARE-like superfamily protein)
- AT1G50950 (protein disulfide-isomerase 5-like protein (DUF1692))
- AT1G52180 (Aquaporin-like superfamily protein)
- AT1G52780 (PII, uridylyltransferase (DUF2921))
- AT1G52910 (fiber (DUF1218))
- AT1G61065 (1,3-beta-glucan synthase component (DUF1218))
- AT1G62050 (Ankyrin repeat family protein)
- AT1G68220 (aerobic coproporphyrinogen-III oxidase (DUF1218))
- AT1G71980 (Protease-associated (PA) RING/U-box zinc finger family protein)
- AT1G72175 (E3 ubiquitin-protein ligase RNF170-like protein (DUF 1232))
- AT1G74990 (RING/U-box superfamily protein)
- AT2G19790 (SNARE-like superfamily protein)
- AT2G23780 (RING/U-box superfamily protein)
- AT2G30690 (lateral signaling target-like protein (Protein of unknown function, DUF593))
- AT2G36300 (Integral membrane Yip1 family protein)
- AT2G40316 (autophagy-like protein)
- AT2G42030 (RING/U-box superfamily protein)
- AT3G03180 (Got1/Sft2-like vescicle transport protein family)
- AT3G04970 (DHHC-type zinc finger family protein)
- AT3G05390 (S-adenosyl-L-methionine-dependent methyltransferase)
- AT3G07080 (EamA-like transporter family)
- AT3G13900 (ATPase E1-E2 type family protein / haloacid dehalogenase-like hydrolase family protein)
- AT3G14780 (callose synthase)
- AT3G15480 (fiber (DUF1218))
- AT3G22290 (Endoplasmic reticulum vesicle transporter protein)
- AT3G24210 (Ankyrin repeat family protein)
- AT3G27230 (S-adenosyl-L-methionine-dependent methyltransferases superfamily protein)
- AT3G27870 (ATPase E1-E2 type family protein / haloacid dehalogenase-like hydrolase family protein)
- AT3G43840 (3-oxo-5-alpha-steroid 4-dehydrogenase family protein)
- AT3G49420 (Got1/Sft2-like vescicle transport protein family)
- AT3G52760 (Integral membrane Yip1 family protein)
- AT3G58030 (RING/U-box superfamily protein)
- AT3G59310 (solute carrier family 35 protein (DUF914))
- AT3G59320 (solute carrier family 35 protein (DUF914))
- AT3G59330 (solute carrier family 35 protein (DUF914))
- AT3G59340 (solute carrier family 35 protein (DUF914))
- AT3G60950 (C2 calcium/lipid-binding endonuclease/exonuclease/phosphatase)
- AT4G00005 (PRA1 (Prenylated rab acceptor) family protein)
- AT4G01240 (S-adenosyl-L-methionine-dependent methyltransferases superfamily protein)
- AT4G09560 (Protease-associated (PA) RING/U-box zinc finger family protein)
- AT4G21700 (DUF2921 family protein, putative (DUF2921))
- AT4G26550 (Got1/Sft2-like vescicle transport protein family)
- AT4G27435 (fiber (DUF1218))
- AT4G31130 (keratin-associated protein (DUF1218))
- AT4G34660 (SH3 domain-containing protein)
- AT4G38350 (Patched family protein)
- AT5G01430 (Got1/Sft2-like vescicle transport protein family)
- AT5G03345 (membrane magnesium transporter-like protein)
- AT5G07150 (Leucine-rich repeat protein kinase family protein)
- AT5G11710 (ENTH/VHS family protein)
- AT5G17210 (transmembrane protein, putative (DUF1218))
- AT5G23550 (Got1/Sft2-like vescicle transport protein family)
- AT5G24170 (Got1/Sft2-like vescicle transport protein family)
- AT5G40830 (S-adenosyl-L-methionine-dependent methyltransferases superfamily protein)
- AT5G41180 (leucine-rich repeat transmembrane protein kinase family protein)
- AT5G42150 (Glutathione S-transferase family protein)
- AT5G49320 (transmembrane protein, putative (DUF1218))
- AT5G56020 (Got1/Sft2-like vescicle transport protein family)
- AT5G58540 (Protein kinase superfamily protein)
- AT5G59500 (protein C-terminal S-isoprenylcysteine carboxyl O-methyltransferase)
- CSLD2 (cellulose-synthase like D2)
- CSLD3 (cellulose synthase-like D3)
- CSLD4 (cellulose synthase like D4)
- CSLD5 (cellulose synthase-like D5)
- DAW1 (Transducin/WD40 repeat-like superfamily protein)
- EFR (EF-TU receptor)
- GN (sec7 domain-containing protein)
- GNL1 (GNOM-like 1)
- MNS3 (alpha-mannosidase 3)
- NRAMP6 (NRAMP metal ion transporter 6)
- NTMC2T4 (Calcium-dependent lipid-binding (CaLB domain) family protein)
- PDIL5-3 (PDI-like 5-3)
- PDIL5-4 (PDI-like 5-4)
- PLA2-ALPHA (Phospholipase A2 family protein)
- PLA2-BETA (phospholipase A2-beta)
- PLA2-DELTA (Phospholipase A2 family protein)
- PLA2-GAMMA (Phospholipase A2 family protein)
- RIN4 (RPM1 interacting protein 4)
- RMR1 (receptor homology region transmembrane domain ring H2 motif protein 1)
- SEC22 (Synaptobrevin family protein)
- SNF7.2 (SNF7 family protein)
- SPP
- SPPL1 (SIGNAL PEPTIDE PEPTIDASE-LIKE 1)
- SYTA (synaptotagmin A)
- SYTB (Calcium-dependent lipid-binding (CaLB domain) family protein)
- SYTC (Calcium-dependent lipid-binding (CaLB domain) family protein)
- SYTD (Calcium-dependent lipid-binding (CaLB domain) family protein)
- VAMP714 (vesicle-associated membrane protein 714)
- VAMP723 (vesicle-associated membrane protein 723)
- VAMP727 (vesicle-associated membrane protein 727)

Genes annotated directly: is active in, IBA (93):
AT5G08500, CHX27, LPAT2, CHX16, CHX19, MSBP1, SYP122, AT1G78800, RABA6a, CHX23, LIP1, RABH1d, ATCHX7, RABH1c, SYP41, CHX4, ATCHX1, KMS2, SYP31, SYP52, ARA6, AT4G01040, CHX26, CHX2, CHX10,
RABC2b, VAM3, LPAT4, ATCHX8, ATFP8, RABA5a, AT3G29170, SYP61, RHA1, CHX11, SYP132, CHX12, LPAT5, RABA5E, Hrd1A, ATCHX5, SYP125, SYP112, ARA7, CHX6B, AT2G19350, CHX6A, RABA5d, CHX24, RAB6A,
SYP42, RABH1a, SYP21, chx28, RABA6b, CHX25, ATSYP24, AT4G29850, CHX14, CHX17, CHX18, SYP51, AT5G06830, AT1G16230, RABH1e, SYP43, ARA4, KMS1, CHX3, AT5G52980, CHX9, MAPR2, MAPR4, RABA1c, SYP131,
LPAT3, CHX15, RABA1d, MAPR3, SYP124, RABA1b, CHX21, SYP32, Hrd1B, RAB18, RABC2A, AT5G09910, SYP23, SYP121, RABA5b, ATCHX13, SYP123, AT1G16225

Shown not to apply (1):
- MOT1 (molybdate transporter 1): located in, IDA PMID:18454190
